EctodysplasinR -> AP-1 Signaling
Homo sapiens, Enrichr library Elsevier Pathway Collection

Set type: genes taking part in a curated pathway
Resource: http://www.transgene.ru/disease-pathways/

Genes (19):
- EDA (ectodysplasin A)
- EDA2R (ectodysplasin A2 receptor)
- EDAR (ectodysplasin A receptor)
- EDARADD (EDAR associated via death domain)
- FOS (Fos proto-oncogene, AP-1 transcription factor subunit)
- JUN (Jun proto-oncogene, AP-1 transcription factor subunit)
- MAP2K1 (mitogen-activated protein kinase kinase 1)
- MAP2K2 (mitogen-activated protein kinase kinase 2)
- MAP2K4 (mitogen-activated protein kinase kinase 4)
- MAP2K7 (mitogen-activated protein kinase kinase 7)
- MAP3K1 (mitogen-activated protein kinase kinase kinase 1)
- MAP3K5 (mitogen-activated protein kinase kinase kinase 5)
- MAPK1 (mitogen-activated protein kinase 1)
- MAPK10 (mitogen-activated protein kinase 10)
- MAPK3 (mitogen-activated protein kinase 3)
- MAPK8 (mitogen-activated protein kinase 8)
- MAPK9 (mitogen-activated protein kinase 9)
- TRAF2 (TNF receptor associated factor 2)
- TRAF6 (TNF receptor associated factor 6)
